Organism: Homo sapiens
Source: Probes & Drugs

Targets (19):
- ATAD2 (ATPase family AAA domain containing 2): cellular pActivity 4.36
- TAF1L (TATA-box binding protein associated factor 1 like): biochemical pActivity 4.6
- BAZ2A (bromodomain adjacent to zinc finger domain 2A): biochemical pActivity 5.43
- CREBBP (CREB binding lysine acetyltransferase): biochemical pActivity 5.72
- BRD1 (bromodomain containing 1): biochemical pActivity 5.78
- BRD4 (bromodomain containing 4): biochemical pActivity 7.0
- SMARCA4 (SWI/SNF related BAF chromatin remodeling complex subunit ATPase 4): biochemical pActivity 4.71
- KAT2B (lysine acetyltransferase 2B): biochemical pActivity 5.5
- TRIM24 (tripartite motif containing 24): biochemical pActivity 5.07
- CECR2 (CECR2 histone acetyl-lysine reader): biochemical pActivity 8.02
- BRPF1 (bromodomain and PHD finger containing 1): biochemical pActivity 6.85
- BRD2 (bromodomain containing 2): biochemical pActivity 7.3
- BRD9 (bromodomain containing 9): biochemical pActivity 6.8
- TAF1 (TATA-box binding protein associated factor 1): biochemical pActivity 6.83
- BPTF (bromodomain PHD finger transcription factor): biochemical pActivity 5.72
- BRPF3 (bromodomain and PHD finger containing 3): biochemical pActivity 5.06
- PBRM1 (polybromo 1): biochemical pActivity 4.85
- BRD7 (bromodomain containing 7): biochemical pActivity 6.41
- BRDT (bromodomain testis associated): biochemical pActivity 7.4

Compound: bromosporine
